Organism: Sus scrofa
Source: Gene Ontology annotations
Aspect: biological process
Evidence codes: IBA biological aspect of ancestor; IDA direct assay; IEA electronic annotation; ISS sequence or structural similarity

Genes annotated directly (6):
- AKR1C1 (aldo-keto reductase family 1, member C1): involved in, IBA
- AKR1C2 (putative aldo-keto reductase family 1 member C2): involved in, IBA
- AKR1C3 (aldo-keto reductase family 1 member C3): involved in, IBA
- LOC100739163 (glutathione S-transferase P-like): involved in, ISS
- PTGR1: involved in, IDA PMID:11688989; IBA; IEA
- PTGR2: involved in, IEA; IBA

Genes annotated directly: involved in, IEA (4):
ACOX1 AKR1B1 HPGDS TNFRSF1A

Further genes annotated to more specific terms (13):
BDKRB1, CD74, CTHRC1, MIF, PNPLA8, PRXL2B, PTGDS, PTGES2, PTGES3, PTGIS, PTGS1, PTGS2, TBXAS1

GO term: prostaglandin metabolic process
The chemical reactions and pathways involving prostaglandins, any of a group of biologically active metabolites which contain a cyclopentane ring due to the formation of a bond between two carbons of a fatty acid. They have a wide range of biological activities.
Identifier: GO:0006693
Synonyms: prostaglandin metabolism
Parent terms: is a prostanoid metabolic process
Child terms with annotated genes: prostaglandin biosynthetic process (13)
